PMC6358740 F6
Homo sapiens, Enrichr library PFOCR Pathways 2023

Study: PMC6358740
Set type: genes read from a pathway figure of a published paper
Resource: https://pfocr.wikipathways.org/

Genes (9):
- TRADD (TNFRSF1A associated via death domain)
- TRAF3 (TNF receptor associated factor 3)
- TLR3 (toll like receptor 3)
- IRF3 (interferon regulatory factor 3)
- TLR7 (toll like receptor 7)
- TRAF6 (TNF receptor associated factor 6)
- MYD88 (MYD88 innate immune signal transduction adaptor)
- FADD (Fas associated via death domain)
- IRF7 (interferon regulatory factor 7)
